# RNA polymerase II complex binding

Organism: Drosophila melanogaster
Source: Gene Ontology annotations
Aspect: molecular function
Evidence codes: IBA biological aspect of ancestor; IDA direct assay; IEA electronic annotation; NAS non-traceable author statement

Binding to an RNA polymerase II core enzyme, a multisubunit eukaryotic nuclear RNA polymerase typically composed of twelve subunits.

Genes annotated directly (4):
- Pcf11 (Pcf11 cleavage and polyadenylation factor subunit): enables, IEA; IBA
- spt4 (spt4): contributes to, IDA PMID:28213523
- Spt5 (Spt5): contributes to, IDA PMID:28213523 | enables, IDA (has input Polr2A) PMID:12934007
- Spt6 (Spt6): enables, IDA (has input Polr2A) PMID:12934007

Genes annotated directly: enables, IBA (11):
- Ctr9 (Ctr9)
- CG9899 (uncharacterized protein)
- CG6244 (uncharacterized protein)
- wcy (wacky)
- CG40228 (uncharacterized protein)
- atms (antimeros)
- hyx (hyrax)
- CG15570 (uncharacterized protein)
- CG9018 (uncharacterized protein)
- CG6220 (uncharacterized protein)
- CG15160 (uncharacterized protein)

Complexes and other annotated entities (1):
- PAF1 complex: enables, NAS PMID:29078288

Further genes annotated to more specific terms (20):
Rtf1 p53 TfIIEbeta CG10887 e(y)2 TfIIEalpha Tbp Trf TfIIFbeta Su(var)205 tplus3b TfIIA-L Taf4 Trl Trf2 tplus3a Taf3 TfIIFalpha Pcif1 Atu

Identifier: GO:0000993
Synonyms: RNA polymerase II core binding; RNAP II core binding
Parent terms: is a RNA polymerase core enzyme binding
Child terms with annotated genes: RNA polymerase II general transcription initiation factor binding (13); RNA polymerase II C-terminal domain binding (7)
